Organism: Homo sapiens
Source: miEAA, MNDR precursor

microRNAs (239):
hsa-mir-185 hsa-mir-29b-1 hsa-mir-216a hsa-mir-296 hsa-mir-3130-2 hsa-mir-103b-1 hsa-mir-98 hsa-mir-33a hsa-mir-340 hsa-mir-194-1 hsa-mir-181a-2 hsa-mir-27a hsa-mir-153-2 hsa-mir-133a-1 hsa-mir-518a-2 hsa-mir-29b-2 hsa-mir-516b-1 hsa-mir-222 hsa-mir-512-2 hsa-mir-514a-2 hsa-mir-128-1 hsa-mir-30c-1 hsa-let-7c hsa-mir-515-1 hsa-mir-941-4
hsa-mir-548a-2 hsa-mir-195 hsa-mir-200b hsa-mir-7-2 hsa-mir-548d-2 hsa-mir-622 hsa-mir-26a-1 hsa-mir-630 hsa-mir-1302-2 hsa-mir-192 hsa-mir-144 hsa-let-7i hsa-mir-26a-2 hsa-mir-1290 hsa-mir-218-1 hsa-mir-30c-2 hsa-mir-1285-1 hsa-mir-138-1 hsa-mir-128-2 hsa-mir-1233-1 hsa-mir-526a-1 hsa-mir-214 hsa-mir-205 hsa-mir-184 hsa-mir-143
hsa-mir-516a-1 hsa-mir-135a-2 hsa-mir-421 hsa-let-7e hsa-mir-181d hsa-mir-1302-4 hsa-mir-103a-2 hsa-mir-186 hsa-mir-211 hsa-mir-1179 hsa-mir-25 hsa-mir-489 hsa-mir-450a-1 hsa-mir-1302-6 hsa-mir-320b-1 hsa-let-7b hsa-mir-103a-1 hsa-mir-196a-1 hsa-mir-3130-1 hsa-mir-30a hsa-mir-550a-2 hsa-mir-199a-2 hsa-mir-335 hsa-mir-21 hsa-mir-1302-7
hsa-mir-19b-2 hsa-mir-10a hsa-mir-378d-2 hsa-let-7f-1 hsa-mir-521-2 hsa-mir-526a-2 hsa-let-7f-2 hsa-mir-183 hsa-mir-644a hsa-mir-1302-8 hsa-mir-3179-2 hsa-mir-3179-1 hsa-mir-105-2 hsa-mir-375 hsa-mir-514a-1 hsa-mir-550b-1 hsa-mir-504 hsa-mir-124-3 hsa-mir-542 hsa-mir-373 hsa-mir-146a hsa-mir-550b-2 hsa-mir-155 hsa-mir-3179-3 hsa-mir-1294
hsa-mir-100 hsa-mir-376a-1 hsa-mir-34c hsa-let-7d hsa-mir-218-2 hsa-mir-297 hsa-mir-1302-3 hsa-mir-129-2 hsa-mir-199a-1 hsa-mir-224 hsa-mir-125b-2 hsa-mir-29a hsa-mir-17 hsa-mir-125b-1 hsa-mir-130a hsa-mir-16-2 hsa-mir-124-1 hsa-mir-202 hsa-mir-513a-1 hsa-mir-31 hsa-mir-655 hsa-mir-376a-2 hsa-mir-661 hsa-mir-107 hsa-mir-1285-2
hsa-mir-363 hsa-mir-18b hsa-mir-941-3 hsa-mir-548d-1 hsa-mir-20a hsa-mir-133a-2 hsa-mir-138-2 hsa-mir-30d hsa-mir-22 hsa-let-7a-2 hsa-mir-92a-2 hsa-mir-514a-3 hsa-mir-135a-1 hsa-mir-29c hsa-mir-509-2 hsa-mir-137 hsa-mir-15a hsa-mir-9-1 hsa-mir-497 hsa-mir-320b-2 hsa-mir-16-1 hsa-mir-203a hsa-mir-153-1 hsa-mir-196a-2 hsa-mir-515-2
hsa-mir-548a-3 hsa-mir-200c hsa-mir-320d-2 hsa-mir-942 hsa-mir-885 hsa-mir-519a-1 hsa-mir-518a-1 hsa-mir-19b-1 hsa-let-7a-3 hsa-mir-1302-5 hsa-mir-320d-1 hsa-mir-145 hsa-mir-548a-1 hsa-mir-7-1 hsa-mir-518b hsa-mir-320c-1 hsa-mir-181a-1 hsa-mir-329-2 hsa-mir-425 hsa-mir-9-3 hsa-mir-509-3 hsa-mir-516b-2 hsa-mir-181b-1 hsa-mir-874 hsa-mir-140
hsa-mir-99a hsa-mir-1302-1 hsa-mir-210 hsa-mir-150 hsa-mir-130b hsa-mir-486-1 hsa-mir-10b hsa-mir-101-1 hsa-mir-221 hsa-mir-516a-2 hsa-mir-181b-2 hsa-mir-216b hsa-mir-521-1 hsa-mir-1-2 hsa-mir-27b hsa-mir-320c-2 hsa-mir-9-2 hsa-mir-20b hsa-mir-512-1 hsa-let-7a-1 hsa-mir-106a hsa-mir-142 hsa-mir-34a hsa-mir-513a-2 hsa-mir-941-1
hsa-let-7g hsa-mir-101-2 hsa-mir-613 hsa-mir-1-1 hsa-mir-423 hsa-mir-126 hsa-mir-124-2 hsa-mir-7-3 hsa-mir-148a hsa-mir-125a hsa-mir-451a hsa-mir-34b hsa-mir-450a-2 hsa-mir-550a-3 hsa-mir-550a-1 hsa-mir-92b hsa-mir-499a hsa-mir-193a hsa-mir-223 hsa-mir-519a-2 hsa-mir-485 hsa-mir-494 hsa-mir-18a hsa-mir-194-2 hsa-mir-1233-2
hsa-mir-105-1 hsa-mir-103b-2 hsa-mir-129-1 hsa-mir-208a hsa-mir-302b hsa-mir-499b hsa-mir-509-1 hsa-mir-329-1 hsa-mir-24-2 hsa-mir-182 hsa-mir-378d-1 hsa-mir-197 hsa-mir-92a-1 hsa-mir-24-1

microRNA set: Squamous cell carcinoma
